Organism: Caenorhabditis elegans
Source: Gene Ontology annotations
Aspect: molecular function
Evidence codes: IBA biological aspect of ancestor

Genes annotated directly (1):
- mals-1: enables, IBA

GO term: mitochondrial large ribosomal subunit binding
Binding to a mitochondrial large ribosomal subunit.
Identifier: GO:0140978
Synonyms: mitochondrial ribosomal large subunit binding
Parent terms: is a ribosomal large subunit binding; is a mitochondrial ribosome binding
